PRR14L (Homo sapiens): relations recorded in curated interaction databases

PRR14L interacts with ALDH16A1 (BioGRID) [PMID 35271311]; ANKK1 (BioGRID) [PMID 33961781]; B2M (IntAct) [PMID 28169297]; BAG2 (BioGRID) [PMID 33961781]; BCAT1 (BioGRID) [PMID 26186194, 33961781]; CCNF (BioGRID) [PMID 36114006]; CDC16 (BioGRID) [PMID 33961781]; CDK4 (BioGRID) [PMID 33961781]; CIT (BioGRID) [PMID 31586073]; CSNK2A2 (IntAct/BioGRID) [PMID 26496610]; CUL3 (BioGRID) [PMID 35563538]; CUL4A (BioGRID) [PMID 30945288]; DNAJA2 (BioGRID) [PMID 33961781]; DQX1 (BioGRID) [PMID 33961781]; EGLN3 (BioGRID) [PMID 26972000]; F12 (BioGRID) [PMID 33961781]; FAM131B (BioGRID) [PMID 33961781]; FBLN5 (BioGRID) [PMID 33961781]; FKBP5 (BioGRID) [PMID 35271311]; GADD45A (BioGRID) [PMID 33961781]; GATD1 (BioGRID) [PMID 33961781]; HERC2 (BioGRID) [PMID 25476789]; HSP90AA1 (IntAct/BioGRID) [PMID 19875381]; HSPA4 (BioGRID) [PMID 35271311]; INF2 (BioGRID) [PMID 33961781].
PRR14L interacts with KRT38 (BioGRID) [PMID 33961781]; MYC (BioGRID) [PMID 29467282]; NAA40 (BioGRID) [PMID 33916271]; NSUN5P1 (BioGRID) [PMID 33961781]; PASK (BioGRID) [PMID 24778252]; PPP2CA (IntAct/BioGRID) [PMID 19156129, 28330616, 35271311]; PPP2CB (IntAct/BioGRID) [PMID 19156129, 26186194, 28514442, 33961781]; PPP2R1A (IntAct/BioGRID) [PMID 19156129, 26496610, 28330616, 33961781]; PPP4R1L (BioGRID) [PMID 33961781]; PSME3 (BioGRID) [PMID 26186194, 33961781]; PTGES3 (BioGRID) [PMID 33961781, 35271311]; RFXANK (BioGRID) [PMID 33961781]; RIPK4 (IntAct/BioGRID) [PMID 26972000]; SENP3 (BioGRID) [PMID 33961781]; SF3B3 (BioGRID) [PMID 33961781]; SKAP1 (IntAct/BioGRID) [PMID 26186194, 28514442, 33961781]; STK35 (IntAct/BioGRID) [PMID 28514442, 33961781]; TACC3 (IntAct/BioGRID) [PMID 26496610]; TIPARP (BioGRID) [PMID 35439318]; TNPO1 (BioGRID) [PMID 35271311]; TRIM25 (BioGRID) [PMID 29117863]; TRIM52 (BioGRID) [PMID 33961781]; TUBB2A (BioGRID) [PMID 33961781]; TUFT1 (BioGRID) [PMID 33961781]; UBXN6 (BioGRID) [PMID 33961781].
PRR14L interacts with UPP1 (BioGRID) [PMID 33961781]; VIRMA (BioGRID) [PMID 29507755]; YWHAZ (IntAct/BioGRID) [PMID 26496610]; ZNRD2 (BioGRID) [PMID 33961781].